Compounds and their targets, Probes & Drugs
Organism: Homo sapiens

?-hydroxy 2C-B (hydrochloride): HTR2A (biochemical pActivity 8.68)
PD177972: HTR2A (biochemical pActivity 8.72; cellular pActivity 7.62); HTR2B (biochemical pActivity 8.38; cellular pActivity 8.12); HTR2C (cellular pActivity 8.31)
PD178021: HTR2A (biochemical pActivity 8.78; cellular pActivity 7.68); HTR2B (cellular pActivity 8.22); HTR2C (cellular pActivity 8.32)
?-methoxy 2C-B (hydrochloride): HTR2A (biochemical pActivity 8.7; cellular pActivity 6.92)
PEROSPIRONE: HTR2A (biochemical pActivity 8.89); DRD4 (biochemical pActivity 10.05); DRD2 (biochemical pActivity 9.22)
EPLIVANSERIN: HTR2A (biochemical pActivity 8.92); HTR2B (biochemical pActivity 8.92); HTR2C (biochemical pActivity 8.92)
MDL-28161: HTR2A (biochemical pActivity 9.05); HTR2B (biochemical pActivity 9.05); HTR2C (biochemical pActivity 9.05)
PD178127: HTR2A (biochemical pActivity 9.13; cellular pActivity 8.74); HTR2B (biochemical pActivity 8.05; cellular pActivity 8.06); HTR2C (cellular pActivity 8.44)
PD073860: HTR2A (biochemical pActivity 9.14); HTR2C (cellular pActivity 7.0)
TCB-2: HTR2A (biochemical pActivity 9.14; cellular pActivity 7.44)
DOB,R(-): HTR2A (biochemical pActivity 9.2)
PF-00217830: HTR2A (biochemical pActivity 9.85); DRD2 (modulator, partial agonist; cellular pActivity 9.09; drug target); HTR1A (cellular pActivity 8.43)
PD166578: HTR2A (cellular pActivity 4.71); DRD2 (cellular pActivity 5.94); DRD1 (cellular pActivity 5.68)
PD229651: HTR2A (cellular pActivity 5.23); HTR2C (cellular pActivity 5.6)
PD184267: HTR2A (cellular pActivity 5.38)
PD089343: HTR2A (cellular pActivity 5.58); SLC6A2 (cellular pActivity 6.07)
NAFRONYL OXALATE: HTR2A (cellular pActivity 5.66)
PD089345: HTR2A (cellular pActivity 5.72); SLC6A2 (cellular pActivity 7.9)
ZH8651: HTR2A (cellular pActivity 5.75); TAAR1 (cellular pActivity 7.18)
N,N-Dimethyl-3,3-diphenylpropan-1-amine: HTR2A (cellular pActivity 5.79); HRH1 (cellular pActivity 7.12)
PD218491: HTR2A (cellular pActivity 5.8); HTR2B (cellular pActivity 5.4); HTR2C (cellular pActivity 6.48)
PD218570: HTR2A (cellular pActivity 5.8); HTR2C (cellular pActivity 6.4)
N-methyl-3,3-diphenylpropan-1-amine: HTR2A (cellular pActivity 5.82); HRH1 (cellular pActivity 7.19)
PD218330: HTR2A (cellular pActivity 5.86); HTR2B (cellular pActivity 7.43); HTR2C (cellular pActivity 8.28)
N,N-dimethyl-4,4-diphenylbutan-1-amine: HTR2A (cellular pActivity 5.94); HRH1 (biochemical pActivity 7.15; cellular pActivity 7.16)
PD163804: HTR2A (cellular pActivity 6.17); HTR2B (cellular pActivity 6.92); HTR1A (cellular pActivity 5.36)
PD089536: HTR2A (cellular pActivity 6.2); SLC6A2 (cellular pActivity 6.98)
PD089347: HTR2A (cellular pActivity 6.24); SLC6A2 (cellular pActivity 7.61)
PD089359: HTR2A (cellular pActivity 6.36); SLC6A2 (cellular pActivity 7.43)
CHEMBL3416063: HTR2A (cellular pActivity 6.43); HTR2C (cellular pActivity 8.38)
PD089361: HTR2A (cellular pActivity 6.46); SLC6A2 (cellular pActivity 7.22)
PD089365: HTR2A (cellular pActivity 6.58); SLC6A2 (cellular pActivity 7.44)
lorcaserin: HTR2A (cellular pActivity 6.64); HTR2B (cellular pActivity 5.98); HTR2C (cellular pActivity 7.93)
PD090739: HTR2A (cellular pActivity 6.7)
PD089357: HTR2A (cellular pActivity 6.76); SLC6A2 (cellular pActivity 7.02)
C-(9H-Xanthen-9-yl)-methylamine: HTR2A (cellular pActivity 6.77)
PD128245: HTR2A (cellular pActivity 6.82)
PD179298: HTR2A (cellular pActivity 6.96); DRD1 (cellular pActivity 7.75)
PD179291: HTR2A (cellular pActivity 6.96); DRD1 (cellular pActivity 8.0)
PD090719: HTR2A (cellular pActivity 6.97)
